Disease: ALG11-congenital disorder of glycosylation
Species: Homo sapiens
Database: GenCC gene-disease validity submissions
Identifier: MONDO:0013349

Genes (1):
- ALG11 (ALG11 alpha-1,2-mannosyltransferase): moderate (autosomal recessive, Ambry Genetics); moderate (autosomal recessive, ClinGen) PMID:16878994 PMID:20080937; strong (autosomal recessive, Labcorp Genetics (formerly Invitae)) PMID:20080937 PMID:22213132; supportive (autosomal recessive, Orphanet) PMID:20080937; 2 more
